Organism: Mus musculus
Source: Gene Ontology annotations
Aspect: molecular function
Evidence codes: IBA biological aspect of ancestor; IEA electronic annotation; ISO sequence orthology

Genes annotated directly (1):
- Mgmt (O-6-methylguanine-DNA methyltransferase): enables, IEA; IBA; ISO

GO term: methylated-DNA-[protein]-cysteine S-methyltransferase activity
Catalysis of the reaction: DNA (containing 6-O-methylguanine) + (protein)-L-cysteine = DNA (without 6-O-methylguanine) + protein S-methyl-L-cysteine.
Identifier: GO:0003908
Synonyms: DNA-6-O-methylguanine:[protein]-L-cysteine S-methyltransferase activity; MGMT
Parent terms: is a S-methyltransferase activity; is a protein methyltransferase activity
